GO term: positive regulation of metaphase/anaphase transition of meiosis I
Species: Mus musculus
Database: Gene Ontology annotations
Description: Any process that activates or increases the frequency, rate or extent of metaphase/anaphase transition of meiosis I.
Identifier: GO:1905188
Synonyms: positive regulation of meiosis I metaphase/anaphase transition
Parent terms: is a positive regulation of metaphase/anaphase transition of meiotic cell cycle; is a regulation of metaphase/anaphase transition of meiosis I
Regulates: positively regulates metaphase/anaphase transition of meiosis I
Aspect: biological process
Evidence codes: IMP mutant phenotype

Genes annotated directly (1):
- Mapk15 (mitogen-activated protein kinase 15): involved in, IMP PMID:23351492
